# Azelastine H1-Antihistamine Action

Organism: Rattus norvegicus
Source: SMPDB, Enrichment Map gene sets
Note: members projected from human orthologs

Genes (7):
- Gnaq (G protein subunit alpha q)
- Gnb1 (G protein subunit beta 1)
- Hrh1 (histamine receptor H 1)
- Itpr1 (inositol 1,4,5-trisphosphate receptor, type 1)
- Nfkb1 (nuclear factor kappa B subunit 1)
- Plcb1 (phospholipase C beta 1)
- Prkcb (protein kinase C, beta)

Identifier: SMP0060741
